GO term: deoxycytidine catabolic process
Species: Macaca mulatta
Database: Gene Ontology annotations
Description: The chemical reactions and pathways resulting in the breakdown of deoxycytidine, 2-deoxyribosylcytosine, one of the four major nucleosides of DNA.
Identifier: GO:0006217
Synonyms: deoxycytidine breakdown; deoxycytidine catabolism; deoxycytidine degradation
Parent terms: is a deoxycytidine metabolic process; is a pyrimidine deoxyribonucleoside catabolic process
Aspect: biological process
Evidence codes: IBA biological aspect of ancestor

Genes annotated directly (1):
- CDA (cytidine deaminase): involved in, IBA
